# Spindle Cell Oncocytoma Of The Adenohypophysis

Organism: Homo sapiens
Source: Harmonizome dataset DisGeNET Gene-Disease Associations
Set type: disease
Association: gene-disease associations curated from genetic association studies
Measurement: genetic association by data aggregation from genome-wide association and other genetic association studies

Genes (32):
- SPP1 (secreted phosphoprotein 1)
- RANBP3 (RAN binding protein 3)
- BRAF (B-Raf proto-oncogene, serine/threonine kinase)
- TTF1 (transcription termination factor 1)
- EPHB2 (EPH receptor B2)
- NDRG2 (NDRG family member 2)
- MAPK1 (mitogen-activated protein kinase 1)
- DNMT3B (DNA methyltransferase 3 beta)
- GDNF (glial cell derived neurotrophic factor)
- BRD2 (bromodomain containing 2)
- PABPC1 (poly(A) binding protein cytoplasmic 1)
- PIK3CB (phosphatidylinositol-4,5-bisphosphate 3-kinase catalytic subunit beta)
- PIK3CG (phosphatidylinositol-4,5-bisphosphate 3-kinase catalytic subunit gamma)
- BPY2 (basic charge Y-linked 2)
- PROM1 (prominin 1)
- PIK3CA (phosphatidylinositol-4,5-bisphosphate 3-kinase catalytic subunit alpha)
- PABPC1L (poly(A) binding protein cytoplasmic 1 like)
- S100A1 (S100 calcium binding protein A1)
- CD24 (CD24 molecule)
- AKT1 (AKT serine/threonine kinase 1)
- PABPC3 (poly(A) binding protein cytoplasmic 3)
- EWSR1 (EWS RNA binding protein 1)
- DNMT1 (DNA methyltransferase 1)
- NKX2-1 (NK2 homeobox 1)
- FAT1 (FAT atypical cadherin 1)
- FSHR (follicle stimulating hormone receptor)
- GJA1 (gap junction protein alpha 1)
- PIK3CD (phosphatidylinositol-4,5-bisphosphate 3-kinase catalytic subunit delta)
- DDX4 (DEAD-box helicase 4)
- SPARC (secreted protein acidic and cysteine rich)
- S100B (S100 calcium binding protein B)
- ETV5 (ETS variant transcription factor 5)

Link: https://www.disgenet.org/browser/0/1/0/C2986561
